Organism: Homo sapiens
Source: Gene Ontology annotations
Aspect: cellular component
Evidence codes: IBA biological aspect of ancestor; IDA direct assay; IEA electronic annotation; ISS sequence or structural similarity; TAS traceable author statement

Genes annotated directly (13):
- PLAUR (plasminogen activator, urokinase receptor): located in, TAS PMID:8049431
- GFRA3 (GDNF family receptor alpha 3): located in, TAS PMID:9490034
- RPH3A (rabphilin 3A): located in, ISS
- FOLR3 (folate receptor gamma): located in, TAS PMID:8110752
- CNTFR (ciliary neurotrophic factor receptor): located in, TAS PMID:1648265
- UMOD (uromodulin): located in, TAS PMID:7873609
- PRNP (prion protein (Kanno blood group)): located in, TAS PMID:16004966
- GFRA1 (GDNF family receptor alpha 1): located in, TAS PMID:10829012
- PDE4A (phosphodiesterase 4A): located in, IDA PMID:18095939; IDA PMID:9677330
- DCD (dermcidin): located in, IDA PMID:23426625
- NMNAT2 (nicotinamide nucleotide adenylyltransferase 2): located in, IEA
- GML (glycosylphosphatidylinositol anchored molecule like): located in, TAS PMID:8934543
- GFRA2 (GDNF family receptor alpha 2): located in, TAS PMID:10829012

Genes annotated directly: is active in, IBA (7):
ARHGEF25 ARHGEF40 KALRN KIAA1755 PLEKHG4 PLEKHG4B TRIO

Further genes annotated to more specific terms (149):
- AP2B1 (adaptor related protein complex 2 subunit beta 1)
- AP2M1 (adaptor related protein complex 2 subunit mu 1)
- APC (APC regulator of Wnt signaling pathway)
- APC2 (APC regulator of Wnt signaling pathway 2)
- ARAP1 (ArfGAP with RhoGAP domain, ankyrin repeat and PH domain 1)
- ATG13 (autophagy related 13)
- ATG14 (autophagy related 14)
- ATM (ATM serine/threonine kinase)
- ATP6V1B1 (ATPase H+ transporting V1 subunit B1)
- ATP6V1B2 (ATPase H+ transporting V1 subunit B2)
- ATP6V1C1 (ATPase H+ transporting V1 subunit C1)
- ATP6V1D (ATPase H+ transporting V1 subunit D)
- ATP6V1G1 (ATPase H+ transporting V1 subunit G1)
- ATP6V1G2 (ATPase H+ transporting V1 subunit G2)
- ATP6V1H (ATPase H+ transporting V1 subunit H)
- BECN1 (beclin 1)
- BECN2 (beclin 2)
- BIN1 (bridging integrator 1)
- BTBD8 (BTB domain containing 8)
- C1QA (complement C1q A chain)
- C1QB (complement C1q B chain)
- C1QC (complement C1q C chain)
- CARMIL2 (capping protein regulator and myosin 1 linker 2)
- CDH1 (cadherin 1)
- CDH10 (cadherin 10)
- CDH11 (cadherin 11)
- CDH12 (cadherin 12)
- CDH13 (cadherin 13)
- CDH15 (cadherin 15)
- CDH17 (cadherin 17)
- CDH18 (cadherin 18)
- CDH19 (cadherin 19)
- CDH2 (cadherin 2)
- CDH20 (cadherin 20)
- CDH22 (cadherin 22)
- CDH23 (cadherin related 23)
- CDH24 (cadherin 24)
- CDH26 (cadherin 26)
- CDH3 (cadherin 3)
- CDH4 (cadherin 4)
- CDH5 (cadherin 5)
- CDH6 (cadherin 6)
- CDH7 (cadherin 7)
- CDH8 (cadherin 8)
- CDH9 (cadherin 9)
- CDHR3 (cadherin related family member 3)
- CNKSR2 (connector enhancer of kinase suppressor of Ras 2)
- CNR2 (cannabinoid receptor 2)
- COQ2 (coenzyme Q2, polyprenyltransferase)
- COQ3 (coenzyme Q3, methyltransferase)
- COQ4 (coenzyme Q4)
- COQ5 (coenzyme Q5, methyltransferase)
- COQ6 (coenzyme Q6, monooxygenase)
- COQ7 (coenzyme Q7, hydroxylase)
- COQ8A (coenzyme Q8A)
- CRKL (CRK like proto-oncogene, adaptor protein)
- CTNNA1 (catenin alpha 1)
- CTNNA2 (catenin alpha 2)
- CTNNB1 (catenin beta 1)
- CTNND1 (catenin delta 1)
- CUBN (cubilin)
- DCHS1 (dachsous cadherin-related 1)
- DNAJC6 (DnaJ heat shock protein family (Hsp40) member C6)
- DOC2A (double C2 domain alpha)
- EMC2 (ER membrane protein complex subunit 2)
- FARP1 (FERM, ARH/RhoGEF and pleckstrin domain protein 1)
- FGF22 (fibroblast growth factor 22)
- GNA11 (G protein subunit alpha 11)
- GNA12 (G protein subunit alpha 12)
- GNA13 (G protein subunit alpha 13)
- GNA14 (G protein subunit alpha 14)
- GNA15 (G protein subunit alpha 15)
- GNAI1 (G protein subunit alpha i1)
- GNAI2 (G protein subunit alpha i2)
- GNAI3 (G protein subunit alpha i3)
- GNAL (G protein subunit alpha L)
- GNAO1 (G protein subunit alpha o1)
- GNAQ (G protein subunit alpha q)
- GNAS (GNAS complex locus)
- GNAT1 (G protein subunit alpha transducin 1)
- GNAT2 (G protein subunit alpha transducin 2)
- GNAT3 (G protein subunit alpha transducin 3)
- GNAZ (G protein subunit alpha z)
- GNB1 (G protein subunit beta 1)
- GNB2 (G protein subunit beta 2)
- GNB3 (G protein subunit beta 3)
- GNB4 (G protein subunit beta 4)
- GNB5 (G protein subunit beta 5)
- GNG10 (G protein subunit gamma 10)
- GNG11 (G protein subunit gamma 11)
- GNG12 (G protein subunit gamma 12)
- GNG13 (G protein subunit gamma 13)
- GNG14 (G protein subunit gamma 14)
- GNG2 (G protein subunit gamma 2)
- GNG3 (G protein subunit gamma 3)
- GNG4 (G protein subunit gamma 4)
- GNG5 (G protein subunit gamma 5)
- GNG5B (G protein subunit gamma 5B)
- GNG7 (G protein subunit gamma 7)
- GNG8 (G protein subunit gamma 8)
- GNGT1 (G protein subunit gamma transducin 1)
- GNGT2 (G protein subunit gamma transducin 2)
- GPR88 (G protein-coupled receptor 88)
- GRIPAP1 (GRIP1 associated protein 1)
- GTPBP6 (GTP binding protein 6)
- GTPBP8 (GTP binding protein 8)
- IRAK4 (interleukin 1 receptor associated kinase 4)
- JAK1 (Janus kinase 1)
- JAK2 (Janus kinase 2)
- JAK3 (Janus kinase 3)
- JUP (junction plakoglobin)
- MCF2L (MCF.2 cell line derived transforming sequence like)
- MTG2 (mitochondrial ribosome associated GTPase 2)
- MYD88 (MYD88 innate immune signal transduction adaptor)
- NOD2 (nucleotide binding oligomerization domain containing 2)
- NRBF2 (nuclear receptor binding factor 2)
- PCSK9 (proprotein convertase subtilisin/kexin type 9)
- PICALM (phosphatidylinositol binding clathrin assembly protein)
- PIK3C3 (phosphatidylinositol 3-kinase catalytic subunit type 3)
- PIK3CA (phosphatidylinositol-4,5-bisphosphate 3-kinase catalytic subunit alpha)
- PIK3CB (phosphatidylinositol-4,5-bisphosphate 3-kinase catalytic subunit beta)
- PIK3CD (phosphatidylinositol-4,5-bisphosphate 3-kinase catalytic subunit delta)
- PIK3CG (phosphatidylinositol-4,5-bisphosphate 3-kinase catalytic subunit gamma)
- PIK3R1 (phosphoinositide-3-kinase regulatory subunit 1)
- PIK3R2 (phosphoinositide-3-kinase regulatory subunit 2)
- PIK3R3 (phosphoinositide-3-kinase regulatory subunit 3)
- PIK3R4 (phosphoinositide-3-kinase regulatory subunit 4)
- PIK3R5 (phosphoinositide-3-kinase regulatory subunit 5)
- PIK3R6 (phosphoinositide-3-kinase regulatory subunit 6)
- PLEKHA4 (pleckstrin homology domain containing A4)
- PPP1R9B (protein phosphatase 1 regulatory subunit 9B)
- PPP3CA (protein phosphatase 3 catalytic subunit alpha)
- RB1CC1 (RB1 inducible coiled-coil 1)
- RNF10 (ring finger protein 10)
- RYR2 (ryanodine receptor 2)
- SARM1 (sterile alpha and TIR motif containing 1)
- SNAP91 (synaptosome associated protein 91)
- SNX10 (sorting nexin 10)
- SYN3 (synapsin III)
- TGM3 (transglutaminase 3)
- TIRAP (TIR domain containing adaptor protein)
- TOLLIP (toll interacting protein)
- TRAF3IP2 (TRAF3 interacting protein 2)
- TRAF6 (TNF receptor associated factor 6)
- TYK2 (tyrosine kinase 2)
- ULK1 (unc-51 like autophagy activating kinase 1)
- UVRAG (UV radiation resistance associated)
- VWC2 (von Willebrand factor C domain containing 2)
- ZFYVE1 (zinc finger FYVE-type containing 1)

GO term: extrinsic component of membrane
The component of a membrane consisting of gene products and protein complexes that are loosely bound to one of its surfaces, but not integrated into the hydrophobic region.
Identifier: GO:0019898
Synonyms: extrinsic to membrane; peripheral membrane protein
Parent terms: is a cellular anatomical structure; part of membrane
Child terms with annotated genes: phosphatidylinositol 3-kinase complex (19); extrinsic component of plasma membrane (104); extrinsic component of organelle membrane (28)
